Organism: Homo sapiens
Source: ChEA3 tissue library, upper GI
Content: genes co-expressed with the factor in samples of this tissue

Co-expressed genes (300):
B4GALNT2, SMAD2, ATM, TAS2R31, USP34, ABCC9, FAM241A, BLTP1, CTB-78O21.1, PLCG2, RP11-536C10.3, DDX6, AP004289.2, RP1-37M3.8, SULT1B1, FAT3, FREM2, TAS2R20, RP11-648L3.1, TAS2R3, ERVW-1, SMG1, TOR1AIP2, MACF1, UNC80,
CFLAR, ZNF460, DST, BIRC6, SHLD2P2, VPS13B, RPAP2, LNPEP, SNRPGP18, TAS2R19, RIMBP3C, MTRNR2L6, IFNK, SAMM50P1, TIGD1, KMT2C, FAT4, SYNE2, CTD-2566J3.2, PCDHGA11, SOD2, AC006994.1, ARHGEF12, UBQLN3, FRK,
LIFR, RP11-575G13.2, BLOC1S6, SLC12A2, PEX26, HERC1, SPTBN1, PTCH2, RP4-597J3.1, RP11-311B14.1, RGPD6, MIPOL1, SMCHD1, AC109631.1, SYTL2, PANK3, MECOM, DOCK7, CCDC125, NBEAL1, NOPCHAP1, PEAK1, KIAA1328, H2AC21, FAT1,
BRWD1, SYNE1, PHC3, FBN1, PTAR1, RP11-474L11.5, AP000769.1, USP17L7, PHACTR2P1, RP11-712B9.6, RP11-677M14.6, VPS13A, NANOGP5, AC003989.4, MGA, ZNF445, DDX17, PIGFP2, PIK3C2G, ZNF354B, DMD, UTRN, ASH1L, CPD, SZT2,
ZNF670-ZNF695, DNAJC10, RP11-430C7.2, RP11-144O23.8, AC019070.1, VPS13C, PDE4DIP, TMEM45A, ITGA1, FUT9, RASEF, PLLP, RP11-124L9.2, TAS2R43, CCND2, HELZ, RP11-797J4.1, CYP3A5, RP11-521A24.1, BNIP3P10, IL6ST, RP11-445J14.1, SFT2D2, PPEF2, TEX47,
MED13, KYNU, CHD2, ZNF506, TFPI, SACS, SLC16A7, CLN5, PTP4A1P3, PDE3B, PCDHGA4, MTRNR2L8, AC096921.2, AGO3, CDKL5, ZNF37BP, RP11-673D15.9, MIB1, RICTOR, DICER1, RP11-153M7.3, NEB, DPY19L3, EDDM3CP, ZSCAN30,
RANBP2, RP11-1J11.1, ZNF587, ZNF280D, AC073850.6, PSMD10P1, FARP1, ATXN3, TMEM14EP, OGT, RELN, SNX13, USP17L11, ATP9B, ACOT11, CDON, TMEM181, NFAT5, INTU, ZNF121, PHLDB1, RP11-39E3.5, LRBA, ALMS1, FRAS1,
ZNF562, PDE5A, GPR52, BNIP3P17, CCKAR, VCAN, RP11-98J23.1, ASPH, RP11-225N10.3, ATP2B4, ATF7IP, SULT1C3, USP17L22, BNIP3P26, FMO5, RALGAPA1, SACK1A, SLC4A4, PI15, FBXO15, SECISBP2L, SLMAP, RP11-95I19.2, H4C4, H4C6,
MKLN1, DUTP7, BNIP3P27, MED13L, BEND7P1, STARD9, PUS7L, TASOR, RP11-201O14.1, TBC1D8B, LRIG1, COL4A1, RP11-201O14.2, DDHD1, MORC4, H1-5, SGO1P1, BMP2KL, UBR5, ADAM32, H3C2, RPL23AP33, CEP192, NEGR1, PPP1R12B,
SSXP10, AKAP13, RP11-556O9.4, LRP6, ZNF37A, TXNIP, USP24, WDR74, H6PD, EDEM3, AHR, SMG1P1, FCRL5, MYORG, ZC3H11D, SMG1P3, HMGN1P12, ARHGAP5, CHCHD4P5, AFF4, RP11-192M23.1, USP9X, KCTD12, AC124914.3, ELK4,
CFAP69, PRLR, TP53INP1, SLC35F5, RP11-631M6.3, RP11-288K12.1, LIPT1P1, COL6A6, PCDHGB3, RP11-258C19.4, TBC1D1, TRAPPC3L, RP1-290F12.3, ABCA9, AC069063.2, USP17L9P, KPNA5, FSIP2, H4C1, RP11-484D2.3, MIA3, LAMC1, UBR4, CDC42BPA, QRSL1P3,
COL12A1, LAMA4, NF1, COL3A1, ABCA6, PTTG1P1, RP11-397P13.6, DOP1A, RAB11FIP1P1, HECTD1, PTPN2P2, ARHGAP28, MPV17L, H4C5, RP11-974F13.5, KCNJ16, SPG11, LRCH3, ZC3H14, ALPK2, HUWE1, CTD-2207O23.3, CTD-2540L5.9, RP1-315G1.1, SAR1B

Transcription factor: ZBTB37 (zinc finger and BTB domain containing 37)
